Transcription factor: ISX (intestine specific homeobox)
Species: Homo sapiens
Database: ChEA3 tissue library, other lower GI
Content: genes co-expressed with the factor in samples of this tissue

Co-expressed genes (300):
HNF4A, GATA6, VIL1, SLC39A5, HEPH, USH1C, EPHX2, NHSL1, MYO7B, DDC, PLEKHA6, TMEM164, CDX2, IL22RA1, DUSP16, PLEKHG6, CORO2A, ACSS1, C2orf72, ANKS4B, ALDH18A1, LGALS2, MYH14, CHP2, PPARA,
PTK2B, TMT1B, HNF1A, KBTBD11, CDHR5, ERBB3, LRATD1, TMEM45B, UNC5CL, AKAP1, CEBPA, MAPK13, PTPRF, FOXA1, CDH17, MYORG, MUC13, FGFR3, IGSF3, SLC27A2, CRACD, PKLR, ST14, MTMR11, GATA5,
ATP8B1, TMPRSS2, TJP2, TSPAN3, RNF128, SLC6A7, MEP1A, CGN, LRP5, SLC7A7, PIK3C2B, B3GNT3, GOLIM4, GUCY2C, MUC17, PLA2G12B, GPD1, PRDM16, NEDD4L, XPNPEP2, NR1I2, SLC22A23, SLC9A3, F2RL1, MYO1D,
ANPEP, DOK4, AC009014.3, LGALS4, PBLD, TEP1, NEURL1, SLC6A20, FGFR4, SIPA1L3, BTNL8, NOL4L, HKDC1, ACVR1B, CASK, EPPK1, EPCAM, POF1B, GIPC2, PITX2, GCNT1, SUCLG2, ERBB2, CLDN2, PLCB3,
VILL, ABCC6, FOXA3, DHRS11, INAVA, MYO5B, MNX1, NHERF1, AMN, TNIK, MYO1A, TRIM14, TNFRSF11A, GSTA1, NEO1, CLRN3, SLCO2B1, LMTK1, ARHGEF10L, SEMA6A, CRYBA2, ACE2, HEPACAM2, ATRN, ABR,
MISP, MYO7A, NEUROD1, ATP1A1, PLAGL2, PRKG2, STX3, AC007325.2, SLC6A19, OTC, MOGAT2, OSBP2, BTNL3, SMLR1, PPIP5K1, PRAG1, INSM1, ZZEF1, IL17RE, SEMA4G, REG4, C1orf116, RBP2, SLC36A1, SEMA6D,
OAT, C1orf115, MAF, FARP2, SLC5A12, NET1, PLXNA2, ALDH1B1, PLEKHA7, NEUROG3, SOWAHA, AFG3L2, CAMK2N1, MYRF, GSTM3P1, CPS1, A1CF, SH3BGRL2, SCGN, CERK, PLD1, TDP2, SLC46A3, EFNA2, POFUT1,
CDHR2, FMO1, VSTM2B, FCAMR, SFXN3, KCNK5, ABCC2, NR5A2, NPY6RP, UCN3, SCG2, REEP6, MMP15, PRR15L, ATOH1, RFLNA, CAMSAP3, ACOX2, NELL2, WNK2, GALNT12, MST1, PDE3A, SYT13, OIT3,
ANXA13, ATP9A, CCL25, TSPAN8, CRYL1, RAB11FIP1, CHRM4, PRODH, EXOC3, PRR5L, RBM47, SYNPO, GNA11, DGAT1, MYO18A, PADI2, ESPN, GCG, PCK2, GUCD1, DNASE1, CHAT, FBXO2, NFATC2, TMEM150B,
SERPINA1, GALNT8, ARHGAP27, PCSK1, CMTM4, OGDH, ZNF511-PRAP1, LTA4H, SLC17A4, TRIM10, SCARB1, NR1H4, CEBPG, CELF3, ANO9, EPS8L3, SOX9, ITPR3, EPHB2, NDRG1, KLC4, CYP27A1, CDK18, SRC, SLC5A9,
IGF2BP1, NKX2-3, RALGPS1, ENPP7, FZD5, VIPR1, AGXT2, PAX4, MYOM3, FLNB, CCL15, DAB1, UNC93A, HADH, CHST13, ACO2, CFTR, IFNLR1, SLC2A2, FEV, REEP1, FCGRT, SPATA31E1, FOXP4, SH3RF2,
NPC1L1, RAVER2, AGT, APOA1, UGT8, ATP8A1, CMIP, RXRA, NIPSNAP1, THRB, MFN2, URAD, NPTN, PLEKHH1, SULT2A1, TNFRSF14, MTMR4, SMIM24, FABP1, PLEKHS1, GALC, TRIM21, ITM2C, RPS6KA1, ATP5F1A
